GO term: nitric oxide metabolic process
Species: Canis lupus familiaris
Database: Gene Ontology annotations
Description: The chemical reactions and pathways involving nitric oxide, nitrogen monoxide (NO), a colorless gas only slightly soluble in water.
Identifier: GO:0046209
Synonyms: nitric oxide metabolism
Parent terms: is a reactive nitrogen species metabolic process
Child terms with annotated genes: nitric oxide biosynthetic process (6); nitric oxide catabolic process (1)
Aspect: biological process
Evidence codes: IEA electronic annotation

Genes annotated directly (1):
- SOD3 (superoxide dismutase 3): involved in, IEA

Further genes annotated to more specific terms (7):
- NOS3 (nitric oxide synthase 3)
- NOS1 (nitric oxide synthase 1)
- POR (cytochrome p450 oxidoreductase)
- CYGB (cytoglobin)
- SPR (sepiapterin reductase)
- CYB5R3 (cytochrome b5 reductase 3)
- NOS2 (nitric oxide synthase 2)
